Gene list: fbxo7
Organism: Homo sapiens
Source: Harmonizome dataset GeneRIF Biological Term Annotations
Set type: biological term
Association: gene-biological term associations from literature-supported statements describing functions of genes
Measurement: association by literature curation
F-box protein 7. This gene encodes a member of the F-box protein family which is characterized by an approximately 40 amino acid motif, the F-box. The F-box proteins constitute one of the four subunits of the ubiquitin protein ligase complex called SCFs (SKP1-cullin-F-box), which function in phosphorylation-dependent ubiquitination. The F-box proteins are divided into 3 classes: Fbws containing WD-40 domains, Fbls containing leucine-rich repeats, and Fbxs containing either different protein-protein interaction modules or no recognizable motifs. The protein encoded by this gene belongs to the Fbxs class and it may play a role in regulation of hematopoiesis. Alternatively spliced transcript variants of this gene have been identified with the full-length natures of only some variants being determined. [provided by RefSeq, Jul 2008] (NCBI Entrez Gene Database, 25793)

Genes (5):
- BIRC2 (baculoviral IAP repeat containing 2)
- FBXO7 (F-box protein 7)
- SKP1 (S-phase kinase associated protein 1)
- SNCA (synuclein alpha)
- XPO1 (exportin 1)
